MP_ABNORMAL_B_2_B_CELL_MORPHOLOGY
Mus musculus, MSigDB 2026.2.Mm, Mammalian Phenotype Ontology

any structural anomaly of a conventional B cell subject to antigenic stimulation and dependent on T cell help and with a distinct surface marker expression pattern from B-1 B cells

Exact source: MP:0008166

Members (37):
- Abcg8 (ATP binding cassette subfamily G member 8)
- Arid3a (AT-rich interaction domain 3A)
- Atp11c (ATPase, class VI, type 11C)
- Bach2 (BTB and CNC homology, basic leucine zipper transcription factor 2)
- Bcl2l11 (BCL2 like 11)
- Cd22 (CD22 antigen)
- Cd72 (CD72 antigen)
- Cog6 (component of oligomeric golgi complex 6)
- Duoxa2 (dual oxidase maturation factor 2)
- Ebf1 (early B cell factor 1)
- Fnip1 (folliculin interacting protein 1)
- Gt(ROSA)26Sor (gene trap ROSA 26, Philippe Soriano)
- Jak3 (Janus kinase 3)
- Map3k14 (mitogen-activated protein kinase kinase kinase 14)
- Mir150 (microRNA 150)
- Nfkb2 (nuclear factor of kappa light polypeptide gene enhancer in B cells 2, p49/p100)
- Nfkbia (nuclear factor of kappa light polypeptide gene enhancer in B cells inhibitor, alpha)
- Nlrp1a (NLR family, pyrin domain containing 1A)
- Pax5 (paired box 5)
- Pfdn1 (prefoldin 1)
- Pik3cd (phosphatidylinositol-4,5-bisphosphate 3-kinase catalytic subunit delta)
- Pik3r1 (phosphoinositide-3-kinase regulatory subunit 1)
- Plcg2 (phospholipase C, gamma 2)
- Pnp (purine-nucleoside phosphorylase)
- Ptpn6 (protein tyrosine phosphatase, non-receptor type 6)
- Ptprc (protein tyrosine phosphatase receptor type C)
- Ptprj (protein tyrosine phosphatase receptor type J)
- Rorc (RAR-related orphan receptor gamma)
- Siglecg (sialic acid binding Ig-like lectin G)
- Sppl2a (signal peptide peptidase like 2A)
- Stk4 (serine/threonine kinase 4)
- Tg (thyroglobulin)
- Tlr8 (toll-like receptor 8)
- Tmem127 (transmembrane protein 127)
- Tnfrsf13c (tumor necrosis factor receptor superfamily, member 13c)
- Tnip1 (TNFAIP3 interacting protein 1)
- Xrcc5 (X-ray repair complementing 5)
